Disease: NEURODEVELOPMENTAL DISORDER WITH LANGUAGE DELAY AND BEHAVIORAL ABNORMALITIES, WITH OR WITHOUT SEIZURES
Species: Rattus norvegicus
Database: Rat Genome Database disease ontology annotations
Description: This disease is characterized by global developmental delay with variably impaired intellectual development apparent from infancy or early childhood.
Identifier: DOID:9006049
Synonyms: AGO1-RELATED CONDITION; NEDLBAS
Parent terms: is a epilepsy; is a Neurodevelopmental Disorders; is a Multiple Abnormalities
Evidence codes: ISO sequence orthology

Genes annotated directly (1):
- Ago1 (argonaute RISC component 1): ISO from OMIM; ISO from ClinVar PMID:25356899
